Organism: Macaca mulatta
Source: Gene Ontology annotations
Aspect: molecular function
Evidence codes: IBA biological aspect of ancestor; IEA electronic annotation

Genes annotated directly (5):
- ARFIP1 (ADP ribosylation factor interacting protein 1): enables, IBA
- ARFIP2 (ADP ribosylation factor interacting protein 2): enables, IBA; IEA
- ICA1 (islet cell autoantigen 1): enables, IBA; IEA
- ICA1L (islet cell autoantigen 1 like): enables, IBA
- PICK1 (protein interacting with PRKCA 1): enables, IEA; IBA

GO term: membrane curvature sensor activity
Preferential binding of proteins on curved membranes. The binding to curved membranes by insertion (aka wedging) to curved membranes is mediated by both the hydrophobic and hydrophilic faces of the helix of membrane curvature sensing (MCS) proteins.
Identifier: GO:0140090
Parent terms: is a molecular sensor activity
